# advanced sleep phase syndrome 4

Organism: Saccharomyces cerevisiae S288C
Source: Alliance of Genome Resources disease annotations
Evidence codes: IEA electronic annotation

An advanced sleep phase syndrome that has material basis in heterozygous mutation in the TIMELESS gene on chromosome 12q13.

Associated genes (1):
- TOF1 (Tof1p): implicated via orthology, IEA based on TIMELESS (Hsa)

Identifier: DOID:0061006
Synonyms: Advanced Sleep Phase Syndrome 4, Familial; FASPS4
Parent terms: is a advanced sleep phase syndrome
